Organism: Rattus norvegicus
Source: Rat Genome Database Pathway Ontology annotations
Evidence codes: ISO sequence orthology

Genes annotated directly (12):
- Cpb2 (carboxypeptidase B2): ISO PMID:26149056
- Fga (fibrinogen alpha chain): ISO PMID:26149056
- Fgb (fibrinogen beta chain): ISO PMID:26149056
- Fgg (fibrinogen gamma chain): ISO PMID:26149056
- Plat (plasminogen activator, tissue type): ISO PMID:26149056
- Plau (plasminogen activator, urokinase): ISO PMID:26149056
- Plg (plasminogen): ISO PMID:26149056
- Serpina5 (serpin family A member 5): ISO PMID:26149056
- Serpinb2 (serpin family B member 2): ISO PMID:26149056
- Serpine1 (serpin family E member 1): ISO PMID:26149056
- Serpine2 (serpin family E member 2): ISO PMID:26149056
- Serpinf2 (serpin family F member 2): ISO PMID:26149056

Pathway: fibrinolysis pathway
The steps leading to the activation of plasminogen and the subsequent breaking down of a fibrin clot - the product of the coagulation cascade.
Identifier: PW:0000481
Parent terms: part of cardiovascular system homeostasis pathway
